# PMC4929757-12864 2016 2831 MOESM3 ESM.xlsx-SP1 F0 02 C5-Alternate Codon SP1

Organism: Homo sapiens
Source: Enrichr library Rummagene transcription factors
Set type: gene sets mined from supplementary tables of open-access papers
Resource: https://rummagene.com/

Genes (21):
- AGA (aspartylglucosaminidase)
- AGT (angiotensinogen)
- CAT (catalase)
- DOCK11 (dedicator of cytokinesis 11)
- FLVCR2 (FLVCR choline and putative heme transporter 2)
- GCA (grancalcin)
- GGCT (gamma-glutamylcyclotransferase)
- GGT1 (gamma-glutamyltransferase 1)
- GGT2P (gamma-glutamyltransferase 2, pseudogene)
- GGT3P (gamma-glutamyltransferase 3 pseudogene)
- GGTLC1 (gamma-glutamyltransferase light chain 1)
- GGTLC2 (gamma-glutamyltransferase light chain 2)
- GGTLC3 (gamma-glutamyltransferase light chain family member 3)
- GLS (glutaminase)
- GLYAT (glycine-N-acyltransferase)
- GUCY2C (guanylate cyclase 2C)
- MPG (N-methylpurine DNA glycosylase)
- SERPINA1 (serpin family A member 1)
- SFXN1 (sideroflexin 1)
- TAT (tyrosine aminotransferase)
- TGM2 (transglutaminase 2)

Study: PMC4929757
